Organism: Caenorhabditis elegans
Source: Alliance of Genome Resources disease annotations
Evidence codes: IEA electronic annotation; IMP mutant phenotype

Associated genes (92):
- gpx-5 (Glutathione peroxidase): marker via orthology, IEA based on GPX6 (Hsa)
- gln-3 (Glutamine synthetase;glutamine synthetase): implicated via orthology, IEA based on GLUL (Hsa)
- vdac-1 (putative voltage-dependent anion-selective channel): implicated via orthology, IEA based on porin (Dme)
- trak-1 (HAP1 N-terminal domain-containing protein): implicated via orthology, IEA based on HAP1 (Hsa), Hap1 (Mmu); IEA based on HAP1 (Hsa)
- glt-3 (Putative sodium-dependent excitatory amino acid transporter glt-3): marker via orthology, IEA based on SLC1A2 (Hsa)
- sdpn-1 (SH3 domain-containing protein): implicated, IMP (ok1667) PMID:27630264
- dhhc-14 (Palmitoyltransferase): implicated via orthology, IEA based on Zdhhc13 (Mmu), Zdhhc17 (Mmu)
- gpx-4 (Glutathione peroxidase): marker via orthology, IEA based on GPX6 (Hsa)
- ced-3 (Cell death protein 3 subunit p17): marker via orthology, IEA based on CASP3 (Hsa), CASP8 (Hsa)
- gln-1 (glutamine synthetase): implicated via orthology, IEA based on GLUL (Hsa)
- met-2 (Histone-lysine N-methyltransferase met-2): marker via orthology, IEA based on SETDB1 (Hsa)
- toca-2 (Transducer of Cdc42-dependent actin assembly protein 2 homolog): marker via orthology, IEA based on TRIP10 (Hsa)
- sir-2.1 (NAD-dependent protein deacetylase sir-2.1): marker via orthology, IEA based on SIRT1 (Hsa)
- gln-5 (glutamine synthetase): implicated via orthology, IEA based on GLUL (Hsa)
- rbr-2 (Lysine-specific demethylase rbr-2): marker via orthology, IEA based on KDM5C (Hsa)
- glt-7 (Amino acid transporter): marker via orthology, IEA based on SLC1A2 (Hsa)
- tbp-1 (TATA-box-binding protein): marker via orthology, IEA based on TBP (Hsa)
- dop-1 (Dopamine receptor 1): marker via orthology, IEA based on Drd1 (Rno)
- cey-3 (CSD domain-containing protein): implicated, IMP PMID:34172445
- rrsr-1 (Ribosome biogenesis regulatory protein homolog): implicated via orthology, IEA based on RRS1 (Sce)
- itr-1 (Inositol 1,4,5-trisphosphate receptor itr-1): marker via orthology, IEA based on Itpr1 (Rno)
- pbs-1 (Proteasome subunit beta): marker via orthology, IEA based on PSMB9 (Hsa)
- ctl-2 (Peroxisomal catalase 1): marker via orthology, IEA based on Cat (Rno)
- fkh-7 (Fork-head domain-containing protein): marker via orthology, IEA based on FOXP1 (Hsa)
- glr-1 (Glutamate receptor 1): implicated via orthology, IEA based on GRIK2 (Hsa)
- clp-3 (Calpain catalytic domain-containing protein): implicated via orthology, IEA based on CalpA (Dme)
- rsp-2 (putative splicing factor, arginine/serine-rich 2): marker via orthology, IEA based on SRSF6 (Hsa)
- atf-7 (Transcription factor atf-7): marker via orthology, IEA based on ATF2 (Hsa)
- hsf-1 (Heat shock transcription factor hsf-1): implicated via orthology, IEA based on HSF1 (Hsa)
- nab-1 (Neurabin-1): marker via orthology, IEA based on PPP1R9A (Hsa)
- ace-1 (Acetylcholinesterase 1): marker via orthology, IEA based on ACHE (Hsa), BCHE (Hsa)
- gss-1 (Glutathione synthetase): implicated via orthology, IEA based on GSH2 (Sce)
- cey-2 (CSD domain-containing protein): implicated, IMP PMID:34172445
- npr-6 (G-protein coupled receptors family 1 profile domain-containing protein): implicated via orthology, IEA based on NPY2R (Hsa)
- unc-17 (Vesicular acetylcholine transporter unc-17): marker via orthology, IEA based on SLC18A3 (Hsa)
- cyc-2.1 (Cytochrome c 2.1): marker via orthology, IEA based on CYCS (Hsa)
- hsp-110 (Heat shock protein 110): implicated via orthology, IEA based on HSPA4L (Hsa), Hsp110 (Dme)
- gsr-1 (Glutathione reductase, mitochondrial): marker via orthology, IEA based on Gsr (Rno)
- clp-4 (Calpain clp-4): implicated via orthology, IEA based on CalpA (Dme)
- ctl-1 (Catalase-2): marker via orthology, IEA based on Cat (Rno)
- hmg-5 (HMG box-containing protein 5): implicated via orthology, IEA based on TFAM (Hsa)
- parp-1 (Poly): marker via orthology, IEA based on PARP1 (Hsa)
- glt-5 (Amino acid transporter): marker via orthology, IEA based on SLC1A2 (Hsa)
- htt-1 (HunTingTin gene family member;Serine/threonine-protein kinase TOR): implicated via orthology, IEA based on HTT (Hsa), Htt (Mmu), Htt (Rno), htt (Dme), htt (Dre); IEA based on HTT (Hsa) | marker via orthology, IEA based on HTT (Hsa)
- sin-3 (Paired amphipathic helix protein sin-3): marker via orthology, IEA based on SIN3A (Hsa)
- gta-1 (putative 4-aminobutyrate aminotransferase, mitochondrial): implicated via orthology, IEA based on ABAT (Hsa), Abat (Rno)
- fkb-1 (peptidylprolyl isomerase): implicated via orthology, IEA based on FPR2 (Sce)
- csp-3 (Non-catalytic caspase homolog csp-3): marker via orthology, IEA based on CASP8 (Hsa)
- clp-6 (Calpain catalytic domain-containing protein): implicated via orthology, IEA based on CalpA (Dme)
- sknr-1 (BZIP domain-containing protein): marker via orthology, IEA based on Nfe2l2 (Rno)
- dhhc-13 (Palmitoyltransferase): implicated via orthology, IEA based on Zdhhc13 (Mmu), Zdhhc17 (Mmu)
- cest-2.3 (Carboxylesterase type B domain-containing protein): marker via orthology, IEA based on ACHE (Hsa)
- Y38E10A.8 (Protein kinase domain-containing protein): implicated via orthology, IEA based on EIF2AK2 (Hsa)
- gln-2 (putative glutamine synthetase): implicated via orthology, IEA based on GLUL (Hsa)
- K03B8.6 (uncharacterized protein): marker via orthology, IEA based on Mmp9 (Rno)
- nsy-1 (Mitogen-activated protein kinase kinase kinase nsy-1;mitogen-activated protein kinase kinase kinase): implicated via orthology, IEA based on MAP3K5 (Hsa)
- glt-1 (Excitatory amino acid transporter): marker via orthology, IEA based on SLC1A2 (Hsa)
- ace-4 (Carboxylic ester hydrolase): marker via orthology, IEA based on ACHE (Hsa)
- clp-7 (Calpain catalytic domain-containing protein): implicated via orthology, IEA based on CalpA (Dme)
- atg-18 (Autophagy-related protein 18): implicated, IMP PMID:17172799
- fzo-1 (Transmembrane GTPase fzo-1): implicated via orthology, IEA based on Marf (Dme)
- aak-2 (5'-AMP-activated protein kinase catalytic subunit alpha-2): implicated via orthology, IEA based on PRKAA1 (Hsa)
- ctl-3 (Catalase): marker via orthology, IEA based on Cat (Rno)
- git-1 (Arf-GAP domain-containing protein): marker via orthology, IEA based on GIT1 (Hsa)
- zmp-3 (Matrix metalloproteinase-C): marker via orthology, IEA based on Mmp9 (Rno)
- nmr-2 (Ionotropic glutamate receptor C-terminal domain-containing protein;PBPe domain-containing protein): implicated via orthology, IEA based on GRIN2A (Hsa), GRIN2B (Hsa)
- clp-1 (Calpain clp-1): implicated via orthology, IEA based on CalpA (Dme)
- dnj-1 (DnaJ homolog subfamily B member 1): implicated via orthology, IEA based on HLJ1 (Sce)
- haao-1 (3-hydroxyanthranilate 3,4-dioxygenase): implicated via orthology, IEA based on Haao (Rno)
- pdr-1 (E3 ubiquitin-protein ligase parkin;RBR-type E3 ubiquitin transferase;Ubiquitin-like domain-containing protein): implicated via orthology, IEA based on park (Dme)
- Y73B3B.1 (Calponin-homology (CH) domain-containing protein): implicated via orthology, IEA based on SAC6 (Sce)
- cbp-1 (Protein cbp-1): marker via orthology, IEA based on CREBBP (Hsa)
- toca-1 (Transducer of Cdc42-dependent actin assembly protein 1 homolog): marker via orthology, IEA based on TRIP10 (Hsa)
- rsp-1 (putative splicing factor, arginine/serine-rich 1): marker via orthology, IEA based on SRSF6 (Hsa)
- dnj-26 (J domain-containing protein): implicated via orthology, IEA based on HLJ1 (Sce)
- gln-6 (glutamine synthetase): implicated via orthology, IEA based on GLUL (Hsa)
- cri-2 (Putative metalloproteinase inhibitor tag-225): marker via orthology, IEA based on TIMP2 (Hsa)
- cyc-2.2 (putative cytochrome c 2.2): marker via orthology, IEA based on CYCS (Hsa)
- gei-8 (Nuclear receptor corepressor 1): marker via orthology, IEA based on NCOR1 (Hsa)
- dnj-13 (DnaJ homolog subfamily B member 13): implicated via orthology, IEA based on DNAJB1 (Hsa), DnaJ-1 (Dme)
- plst-1 (Calponin-homology (CH) domain-containing protein): implicated via orthology, IEA based on SAC6 (Sce)
- gpx-3 (Glutathione peroxidase 3): marker via orthology, IEA based on GPX1 (Hsa), GPX6 (Hsa)
- zmp-2 (Matrix metalloproteinase-B): marker via orthology, IEA based on Mmp9 (Rno)
- aak-1 (5'-AMP-activated protein kinase catalytic subunit alpha-1): implicated via orthology, IEA based on PRKAA1 (Hsa)
- hsp-1 (Heat shock protein hsp-1): implicated via orthology, IEA based on Hsc70-4 (Dme)
- skn-1 (BZIP domain-containing protein;Protein skinhead-1): marker via orthology, IEA based on Nfe2l2 (Rno)
- lin-1 (ETS domain-containing protein): marker via orthology, IEA based on ELK1 (Hsa)
- ced-9 (Apoptosis regulator ced-9): marker via orthology, IEA based on Bcl2 (Rno)
- timp-1 (NTR domain-containing protein): marker via orthology, IEA based on TIMP2 (Hsa)
- glt-6 (Putative sodium-dependent excitatory amino acid transporter glt-6): marker via orthology, IEA based on SLC1A2 (Hsa)
- ace-3 (Carboxylic ester hydrolase): marker via orthology, IEA based on ACHE (Hsa)
- ace-2 (Carboxylic ester hydrolase): marker via orthology, IEA based on BCHE (Hsa)

Disease: Huntington's disease
A neurodegenerative disease that has material basis in autosomal dominant inheritance and is characterized by unwanted choreatic movements, behavioral and psychiatric disturbances and dementia and has material basis in expansion of CAG triplet repeats (glutamine) resulting in neuron degeneration affecting muscle coordination, cognitive abilities.
Identifier: DOID:12858
Synonyms: HD; Huntington's chorea; Huntington chorea; Huntington Chronic Progressive Hereditary Chorea; Huntington disease; juvenile Huntington disease
Parent terms: is a choreatic disease; is a dementia; is a cognitive disorder; is a basal ganglia disease; is a Nervous System Heredodegenerative Disorders
